IFITM3 (Homo sapiens): relations recorded in curated interaction databases

IFITM3 interacts with ABCE1 (BioGRID) [PMID 34709727]; ABHD16A (IntAct/BioGRID) [PMID 32296183]; ABLIM1 (BioGRID) [PMID 34709727]; ACBD3 (BioGRID) [PMID 34709727]; ACTB (BioGRID) [PMID 34709727]; ACTBL2 (BioGRID) [PMID 34709727]; ACTC1 (BioGRID) [PMID 34709727]; ACTN1 (BioGRID) [PMID 34709727]; ACTN4 (BioGRID) [PMID 34709727]; ACTR2 (BioGRID) [PMID 34709727]; ACTR3 (BioGRID) [PMID 34709727]; ADAMTS1 (BioGRID) [PMID 34709727]; ADORA2B (BioGRID) [PMID 33961781]; AGFG1 (BioGRID) [PMID 34709727]; AGPAT3 (BioGRID) [PMID 33961781]; AGPAT4 (BioGRID) [PMID 34709727]; AHNAK2 (BioGRID) [PMID 34709727]; AIF1L (BioGRID) [PMID 34709727]; AIMP1 (BioGRID) [PMID 34709727]; ALDH3A2 (IntAct/BioGRID) [PMID 30833792]; ALS2 (BioGRID) [PMID 34709727]; ANAPC10 (HPRD) [PMID 15456888, 16055720]; AP1B1 (BioGRID) [PMID 34709727]; AP2A1 (BioGRID) [PMID 34709727]; AP2A2 (BioGRID) [PMID 34709727].
IFITM3 interacts with AP2B1 (BioGRID) [PMID 34709727]; AP2M1 (BioGRID) [PMID 34709727]; AP4B1 (BioGRID) [PMID 34709727]; AP4E1 (BioGRID) [PMID 34709727]; AP4M1 (BioGRID) [PMID 34709727]; APBB1 (BioGRID/HPRD) [PMID 16055720, 34709727]; APBB2 (BioGRID) [PMID 34709727]; APP (BioGRID) [PMID 34709727]; APPL1 (BioGRID) [PMID 34709727]; APPL2 (BioGRID) [PMID 34709727]; AQP3 (BioGRID) [PMID 33961781]; AQP6 (IntAct/BioGRID) [PMID 32296183]; ARF4 (IntAct/BioGRID) [PMID 30833792]; ARFGAP2 (BioGRID) [PMID 34709727]; ARFGAP3 (BioGRID) [PMID 34709727]; ARHGAP1 (BioGRID) [PMID 34709727]; ARID1A (HPRD) [PMID 16055720]; ARL13B (BioGRID) [PMID 34709727]; ARL6IP1 (BioGRID) [PMID 33961781]; ARL6IP5 (BioGRID) [PMID 33961781, 34709727]; ARPC4 (BioGRID) [PMID 34709727]; ATIC (BioGRID) [PMID 34709727]; ATL2 (BioGRID) [PMID 33961781, 34709727]; ATL3 (BioGRID) [PMID 33961781]; ATP1A1 (IntAct/BioGRID) [PMID 30833792].
IFITM3 interacts with ATP1B3 (IntAct/BioGRID) [PMID 30833792]; ATP5F1A (IntAct/BioGRID) [PMID 30833792]; ATP5F1B (IntAct/BioGRID) [PMID 30833792]; ATP5F1C (IntAct/BioGRID) [PMID 30833792]; ATP5IF1 (IntAct/BioGRID) [PMID 30833792]; ATP5MF (IntAct/BioGRID) [PMID 30833792]; ATP5MG (IntAct/BioGRID) [PMID 30833792]; ATP5PB (IntAct/BioGRID) [PMID 30833792]; ATP5PD (IntAct/BioGRID) [PMID 30833792]; ATP5PF (IntAct/BioGRID) [PMID 30833792]; ATP5PO (IntAct/BioGRID) [PMID 30833792]; ATP6V1A (BioGRID) [PMID 34709727]; ATP6V1B2 (BioGRID) [PMID 34709727]; ATP6V1H (IntAct/BioGRID) [PMID 30833792]; ATPAF2 (BioGRID) [PMID 34709727]; AUP1 (BioGRID) [PMID 34709727]; BAG2 (BioGRID) [PMID 34709727]; BAG5 (IntAct/BioGRID) [PMID 30833792, 34709727]; BAG6 (IntAct/BioGRID) [PMID 30833792]; BAIAP2 (BioGRID) [PMID 34709727]; BAIAP2L1 (BioGRID) [PMID 34709727]; BANF1 (BioGRID) [PMID 34709727]; BCAR1 (BioGRID) [PMID 34709727]; BORCS5 (BioGRID) [PMID 34709727]; BORCS6 (BioGRID) [PMID 34709727].
IFITM3 interacts with BORCS7 (BioGRID) [PMID 34709727]; BRI3 (IntAct) [PMID 30983867]; C1orf198 (BioGRID) [PMID 34709727]; C9orf72 (BioGRID) [PMID 34709727]; CALM1 (BioGRID) [PMID 34709727]; CALM2 (BioGRID) [PMID 34709727]; CALM3 (BioGRID) [PMID 34709727]; CALR (BioGRID) [PMID 34709727]; CALU (BioGRID) [PMID 34709727]; CANX (IntAct/BioGRID) [PMID 30833792]; CAPZA2 (BioGRID) [PMID 34709727]; CC2D1A (BioGRID) [PMID 34709727]; CCDC50 (BioGRID) [PMID 34709727]; CCT2 (HPRD) [PMID 16055720]; CCT4 (HPRD) [PMID 16055720]; CCT7 (HPRD) [PMID 16055720]; CD53 (IntAct/BioGRID) [PMID 32296183]; CD74 (IntAct/BioGRID) [PMID 30833792]; CD83 (BioGRID) [PMID 33961781]; CDCA3 (BioGRID) [PMID 34709727]; CDIPT (BioGRID) [PMID 34709727]; CEMIP2 (BioGRID) [PMID 34709727]; CEP55 (BioGRID) [PMID 34709727]; CGAS (BioGRID) [PMID 30471916]; CHCHD3 (BioGRID) [PMID 34709727].
IFITM3 interacts with CHERP (HPRD) [PMID 12234937]; CHML (BioGRID) [PMID 34709727]; CHMP2B (BioGRID) [PMID 34709727]; CHP1 (IntAct/BioGRID) [PMID 30833792, 34709727]; CLCN7 (BioGRID) [PMID 34709727]; CLDND1 (BioGRID) [PMID 33961781]; CLPTM1L (IntAct/BioGRID) [PMID 30833792]; CLTA (BioGRID) [PMID 34709727]; CLTC (BioGRID) [PMID 34709727]; CNBP (BioGRID) [PMID 34709727]; CNP (BioGRID) [PMID 34709727]; COLEC12 (BioGRID) [PMID 34709727]; COPB1 (IntAct/BioGRID) [PMID 30833792]; CORO1C (BioGRID) [PMID 34709727]; CPD (BioGRID) [PMID 34709727]; CRK (BioGRID) [PMID 34709727]; CRKL (BioGRID) [PMID 34709727]; CRMP1 (BioGRID) [PMID 34709727]; CSNK1A1 (BioGRID) [PMID 34709727]; CUL2 (BioGRID) [PMID 34709727]; CYLD (BioGRID) [PMID 34709727]; DAB2 (BioGRID) [PMID 34709727]; DDX39B (BioGRID) [PMID 34709727]; DDX42 (HPRD) [PMID 12234937]; DERL2 (BioGRID) [PMID 33961781].
IFITM3 interacts with DHCR24 (BioGRID) [PMID 33961781]; DHX15 (HPRD) [PMID 12234937]; DIO3 (BioGRID) [PMID 33961781]; DIP2A (BioGRID) [PMID 34709727]; DIP2B (BioGRID) [PMID 34709727]; DLAT (BioGRID) [PMID 34709727]; DMXL1 (BioGRID) [PMID 34709727]; DNAJA3 (BioGRID) [PMID 34709727]; DNAJB1 (IntAct/BioGRID) [PMID 30833792]; DNAJC8 (HPRD) [PMID 12234937]; DSC3 (BioGRID) [PMID 34709727]; DSG2 (BioGRID) [PMID 34709727]; DVL2 (BioGRID) [PMID 34709727]; EDNRA (BioGRID) [PMID 33961781]; EEA1 (BioGRID) [PMID 34709727]; EHBP1 (BioGRID) [PMID 34709727]; EIF2S1 (BioGRID) [PMID 34709727]; EIF2S3 (BioGRID) [PMID 34709727]; ELOVL2 (IntAct/BioGRID) [PMID 32296183]; EPHA7 (BioGRID) [PMID 34709727]; EPN1 (BioGRID) [PMID 34709727]; EPPK1 (BioGRID) [PMID 34709727]; EPS15L1 (BioGRID) [PMID 34709727]; EPS8 (BioGRID) [PMID 34709727]; ERGIC3 (IntAct/BioGRID) [PMID 32296183].
IFITM3 interacts with ERLIN2 (BioGRID) [PMID 34709727]; ESR2 (BioGRID) [PMID 29509190]; EXOC4 (BioGRID) [PMID 34709727]; F2RL1 (BioGRID) [PMID 33961781]; FAF2 (IntAct/BioGRID) [PMID 30833792]; FAM135A (BioGRID) [PMID 34709727]; FAM210B (IntAct/BioGRID) [PMID 32296183]; FAM241A (BioGRID) [PMID 33961781]; FAM241B (IntAct/BioGRID) [PMID 30833792, 34709727]; FAM91A1 (BioGRID) [PMID 34709727]; FAR1 (IntAct/BioGRID) [PMID 30833792, 34709727]; FFAR1 (BioGRID) [PMID 33961781]; FFAR2 (IntAct/BioGRID) [PMID 32296183]; FKBP15 (BioGRID) [PMID 34709727]; FKBP7 (IntAct/BioGRID) [PMID 32296183]; FLOT2 (BioGRID) [PMID 34709727]; FMC1 (BioGRID) [PMID 34709727]; FMR1 (BioGRID) [PMID 34709727]; FUNDC2 (BioGRID) [PMID 33961781]; FXR2 (BioGRID) [PMID 34709727]; FYCO1 (BioGRID) [PMID 34709727]; FYN (BioGRID) [PMID 23055554, 34709727]; GAS7 (HPRD) [PMID 16055720]; GCC2 (BioGRID) [PMID 34709727]; GCN1 (BioGRID) [PMID 30833792].
IFITM3 interacts with GGA3 (BioGRID) [PMID 34709727]; GLP1R (BioGRID) [PMID 23864651, 26272612]; GNAI1 (BioGRID) [PMID 34709727]; GNAI3 (BioGRID) [PMID 34709727]; GNAS (BioGRID) [PMID 34709727]; GNB1 (BioGRID) [PMID 34709727]; GNB2 (BioGRID) [PMID 34709727]; GNG12 (BioGRID) [PMID 34709727]; GOLGA3 (BioGRID) [PMID 34709727]; GOLGA4 (BioGRID) [PMID 34709727]; GOLGB1 (BioGRID) [PMID 34709727]; GOLT1A (BioGRID) [PMID 33961781]; GOLT1B (BioGRID) [PMID 34709727]; GOPC (BioGRID) [PMID 34709727]; GORASP2 (BioGRID) [PMID 34709727]; GPI (BioGRID) [PMID 34709727]; GPR119 (BioGRID) [PMID 33961781]; GPR182 (BioGRID) [PMID 33961781]; GPR37 (IntAct/BioGRID) [PMID 28298427]; GPRC5C (BioGRID) [PMID 34709727]; GPRC5D (IntAct/BioGRID) [PMID 32296183]; GRIPAP1 (BioGRID) [PMID 34709727]; GRWD1 (BioGRID) [PMID 34709727]; HACD3 (IntAct/BioGRID) [PMID 30833792]; HADHA (BioGRID) [PMID 34709727].
IFITM3 interacts with HADHB (BioGRID) [PMID 34709727]; HBS1L (HPRD) [PMID 12234937]; HEATR1 (IntAct/BioGRID) [PMID 30833792]; HGS (BioGRID) [PMID 34709727]; HLA-A (BioGRID) [PMID 34709727]; HLA-C (BioGRID) [PMID 34709727]; HMGB1 (IntAct/BioGRID) [PMID 30833792]; HOXA5 (IntAct/BioGRID) [PMID 30833792]; HSD17B2 (BioGRID) [PMID 33961781]; HSPA4L (IntAct/BioGRID) [PMID 30833792]; HSPBP1 (BioGRID) [PMID 34709727]; HSPD1 (HPRD) [PMID 12234937]; IFITM1 (BioGRID) [PMID 33961781]; IFNA5 (BioGRID) [PMID 33961781]; IGF2R (BioGRID) [PMID 34709727]; IMMT (BioGRID) [PMID 34709727]; ITCH (BioGRID/HPRD) [PMID 16055720, 34709727]; ITM2B (BioGRID) [PMID 34709727]; JAK1 (BioGRID) [PMID 34709727]; KARS1 (BioGRID) [PMID 34709727]; KCMF1 (BioGRID) [PMID 34709727]; KCND3 (BioGRID) [PMID 19901966]; KCNE3 (BioGRID) [PMID 33961781]; KIAA0319L (BioGRID) [PMID 34709727]; KIF16B (BioGRID) [PMID 34709727].
IFITM3 interacts with KIF23 (BioGRID) [PMID 34709727]; KIR2DL3 (IntAct/BioGRID) [PMID 32296183]; LAMTOR1 (BioGRID) [PMID 33961781, 34709727]; LAMTOR2 (BioGRID) [PMID 34709727]; LAMTOR3 (BioGRID) [PMID 34709727]; LAMTOR4 (BioGRID) [PMID 34709727]; LAMTOR5 (BioGRID) [PMID 34709727]; LANCL1 (BioGRID) [PMID 34709727]; LETM1 (IntAct/BioGRID) [PMID 30833792]; LHFPL6 (BioGRID) [PMID 33961781]; LIG3 (BioGRID) [PMID 34709727]; LIMA1 (BioGRID) [PMID 34709727]; LIPT1 (IntAct/BioGRID) [PMID 30833792]; LMNB2 (BioGRID) [PMID 34709727]; LMO4 (IntAct/BioGRID) [PMID 30833792]; LNPEP (BioGRID) [PMID 34709727]; LONP1 (BioGRID) [PMID 34709727]; LRBA (BioGRID) [PMID 34709727]; LRP2 (BioGRID) [PMID 34709727]; LRRC23 (BioGRID) [PMID 33961781]; LSM12 (BioGRID) [PMID 34709727]; LYN (BioGRID) [PMID 34709727]; LYPD5 (IntAct/BioGRID) [PMID 32296183]; MAGED2 (BioGRID) [PMID 34709727]; MAGI1 (BioGRID) [PMID 34709727].
IFITM3 interacts with MAP3K7 (BioGRID) [PMID 34709727]; MB21D2 (BioGRID) [PMID 34709727]; MCAM (BioGRID) [PMID 34709727]; MFSD4A (BioGRID) [PMID 33961781]; MICALL1 (BioGRID) [PMID 34709727]; MIOS (BioGRID) [PMID 34709727]; MON2 (BioGRID) [PMID 30833792]; MPRIP (BioGRID) [PMID 34709727]; MRAP2 (BioGRID) [PMID 33961781]; MRPL11 (BioGRID) [PMID 34709727]; MRPL4 (IntAct/BioGRID) [PMID 30833792]; MS4A3 (IntAct/BioGRID) [PMID 32296183]; MSH2 (BioGRID) [PMID 34709727]; MSH3 (BioGRID) [PMID 34709727]; MSN (BioGRID) [PMID 34709727]; MTMR6 (BioGRID) [PMID 34709727]; MTMR9 (BioGRID) [PMID 34709727]; MYL6 (BioGRID) [PMID 34709727]; MYO1B (BioGRID) [PMID 34709727]; MYO1C (BioGRID) [PMID 34709727]; MYO1D (BioGRID) [PMID 34709727]; MYO6 (BioGRID) [PMID 34709727]; N4BP1 (BioGRID) [PMID 34709727]; NAMPT (IntAct/BioGRID) [PMID 18486613, 34709727]; NAPA (BioGRID) [PMID 34709727].
IFITM3 interacts with NAT8B (BioGRID) [PMID 33961781]; NBEA (BioGRID) [PMID 34709727]; NCAM1 (BioGRID) [PMID 33961781]; NCK2 (BioGRID) [PMID 34709727]; NCOA7 (BioGRID) [PMID 34709727]; NDUFA4 (BioGRID) [PMID 34709727]; NDUFA9 (IntAct/BioGRID) [PMID 30833792]; NEDD4 (BioGRID) [PMID 26263374]; NHERF1 (BioGRID) [PMID 34709727]; NIBAN1 (BioGRID) [PMID 34709727]; NIPSNAP2 (BioGRID) [PMID 34709727]; NPLOC4 (IntAct/BioGRID) [PMID 30833792]; NRG1 (HPRD) [PMID 12234937]; NTPCR (BioGRID) [PMID 34709727]; OCRL (BioGRID) [PMID 34709727]; OPRM1 (IntAct/BioGRID) [PMID 32296183]; OSBPL10 (BioGRID) [PMID 34709727]; OSBPL11 (BioGRID) [PMID 34709727]; OSTM1 (BioGRID) [PMID 34709727]; OXR1 (BioGRID) [PMID 34709727]; P2RY8 (BioGRID) [PMID 33961781]; P4HA1 (BioGRID) [PMID 34709727]; PACSIN2 (BioGRID) [PMID 34709727]; PALLD (BioGRID) [PMID 34709727]; PARK7 (BioGRID) [PMID 34709727].
IFITM3 interacts with PCDH19 (BioGRID) [PMID 34709727]; PCDH7 (BioGRID) [PMID 34709727]; PCMTD2 (IntAct/BioGRID) [PMID 30833792]; PDCD6IP (BioGRID) [PMID 34709727]; PDHX (BioGRID) [PMID 34709727]; PDIA4 (BioGRID) [PMID 34709727]; PDXDC1 (BioGRID) [PMID 34709727]; PFKL (BioGRID) [PMID 34709727]; PFKP (BioGRID) [PMID 34709727]; PGRMC1 (BioGRID) [PMID 34709727]; PHF5A (HPRD) [PMID 12234937]; PICALM (BioGRID) [PMID 34709727]; PIK3CA (IntAct) [PMID 34591642]; PIP4P1 (BioGRID) [PMID 34709727]; PLD3 (BioGRID) [PMID 34709727]; PLEKHM2 (BioGRID) [PMID 34709727]; PLP1 (IntAct/BioGRID) [PMID 32296183]; PODXL (BioGRID) [PMID 34709727]; POLDIP3 (BioGRID) [PMID 34709727]; PPA1 (BioGRID) [PMID 34709727]; PPP1R21 (BioGRID) [PMID 34709727]; PPP1R9B (BioGRID) [PMID 34709727]; PRAF2 (BioGRID) [PMID 33961781, 34709727]; PRKDC (BioGRID) [PMID 34709727]; PROM1 (IntAct) [PMID 23084749].
IFITM3 interacts with PRPF40A (HPRD) [PMID 16055720]; PSMA5 (IntAct/BioGRID) [PMID 30833792]; PSMC5 (IntAct/BioGRID) [PMID 30833792]; PSMD4 (IntAct/BioGRID) [PMID 30833792, 34709727]; PSTPIP2 (BioGRID) [PMID 34709727]; PTAFR (IntAct/BioGRID) [PMID 28298427]; PTGES3 (BioGRID) [PMID 34709727]; PTPN23 (BioGRID) [PMID 34709727]; PTPRJ (BioGRID) [PMID 34709727]; PTTG1IP (BioGRID) [PMID 34709727]; QARS1 (IntAct/BioGRID) [PMID 30833792]; RAB11FIP1 (BioGRID) [PMID 34709727]; RAB11FIP2 (BioGRID) [PMID 34709727]; RAB11FIP5 (BioGRID) [PMID 34709727]; RAB1B (BioGRID) [PMID 34709727]; RAB35 (BioGRID) [PMID 34709727]; RAB7A (BioGRID) [PMID 34709727]; RAB9A (BioGRID) [PMID 34709727]; RABAC1 (BioGRID) [PMID 33961781, 34709727]; RABEP1 (BioGRID) [PMID 34709727]; RABGAP1 (BioGRID) [PMID 34709727]; RABGAP1L (BioGRID) [PMID 34709727]; RABL3 (BioGRID) [PMID 34709727]; RACGAP1 (BioGRID) [PMID 34709727]; RALGAPA1 (BioGRID) [PMID 34709727].
IFITM3 interacts with RALGAPA2 (BioGRID) [PMID 34709727]; RAPGEF3 (HPRD) [PMID 11500380, 16055720]; RBM14 (BioGRID) [PMID 34709727]; RBM17 (HPRD) [PMID 12234937]; RBSN (BioGRID) [PMID 34709727]; RCC1 (IntAct/BioGRID) [PMID 30833792]; RCN1 (BioGRID) [PMID 34709727]; REEP4 (IntAct/BioGRID) [PMID 32296183, 33961781]; REEP5 (BioGRID) [PMID 33961781, 34709727]; REEP6 (BioGRID) [PMID 33961781]; RER1 (BioGRID) [PMID 33961781]; RETREG3 (IntAct/BioGRID) [PMID 32296183, 33961781, 34709727]; RHOA (BioGRID) [PMID 34709727]; RHOG (BioGRID) [PMID 31871319]; RMC1 (BioGRID) [PMID 34709727]; RNF11 (BioGRID) [PMID 31985874]; ROCK1 (BioGRID) [PMID 34709727]; ROCK2 (BioGRID) [PMID 34709727]; RPA1 (BioGRID) [PMID 34709727]; RPA2 (BioGRID) [PMID 34709727]; RPA3 (BioGRID) [PMID 34709727]; RPN1 (IntAct/BioGRID) [PMID 30833792]; RRAGA (BioGRID) [PMID 34709727]; RRAGC (BioGRID) [PMID 34709727]; RRM2B (BioGRID) [PMID 34709727].
IFITM3 interacts with RTN1 (BioGRID) [PMID 33961781, 34709727]; RTN2 (BioGRID) [PMID 33961781]; RTN3 (BioGRID) [PMID 33961781, 34709727]; RTN4 (IntAct/BioGRID) [PMID 30833792, 33961781, 34709727]; RUFY1 (BioGRID) [PMID 34709727]; RUFY3 (BioGRID) [PMID 34709727]; SAR1A (BioGRID) [PMID 34709727]; SCAMP1 (BioGRID) [PMID 34709727]; SCAMP3 (IntAct/BioGRID) [PMID 30833792]; SDCBP (BioGRID) [PMID 34709727]; SEC16A (BioGRID) [PMID 34709727]; SEC23A (BioGRID) [PMID 34709727]; SEC23B (BioGRID) [PMID 34709727]; SEC23IP (BioGRID) [PMID 34709727]; SEC24A (BioGRID) [PMID 34709727]; SEC24B (BioGRID) [PMID 34709727]; SEC24D (BioGRID) [PMID 34709727]; SEC61A1 (IntAct/BioGRID) [PMID 30833792]; SEMA6A (BioGRID) [PMID 34709727]; SEPTIN10 (BioGRID) [PMID 34709727]; SF1 (IntAct/BioGRID) [PMID 30833792]; SF3A1 (HPRD) [PMID 11500380, 12234937, 16055720]; SF3A2 (HPRD) [PMID 11500380, 12234937, 16055720]; SF3B1 (HPRD) [PMID 12234937, 16055720]; SF3B3 (HPRD) [PMID 11500380, 12234937, 16055720].
IFITM3 interacts with SF3B4 (HPRD) [PMID 10490618, 11500380, 12234937, 16055720]; SF3B5 (HPRD) [PMID 12234937]; SF3B6 (HPRD) [PMID 12234937]; SFT2D3 (BioGRID) [PMID 33961781]; SGPL1 (IntAct/BioGRID) [PMID 32296183]; SHB (BioGRID) [PMID 34709727]; SHISAL1 (BioGRID) [PMID 33961781]; SLC10A1 (IntAct/BioGRID) [PMID 32296183]; SLC10A2 (IntAct/BioGRID) [PMID 32296183]; SLC16A7 (IntAct/BioGRID) [PMID 32296183]; SLC1A1 (BioGRID) [PMID 33961781]; SLC25A13 (IntAct/BioGRID) [PMID 30833792]; SLC31A2 (BioGRID) [PMID 33961781]; SLC35E1 (IntAct/BioGRID) [PMID 30833792]; SLC35F2 (BioGRID) [PMID 33961781]; SLC3A2 (IntAct/BioGRID) [PMID 30833792]; SLC7A5 (IntAct/BioGRID) [PMID 30833792, 34709727]; SMAD3 (HPRD) [PMID 14651998]; SMAP2 (BioGRID) [PMID 34709727]; SMARCC1 (HPRD) [PMID 16055720]; SMARCC2 (HPRD) [PMID 16055720]; SMARCE1 (HPRD) [PMID 16055720]; SMCR8 (BioGRID) [PMID 34709727]; SMNDC1 (HPRD) [PMID 12234937]; SNAPIN (BioGRID) [PMID 34709727].
IFITM3 interacts with SNRPA1 (HPRD) [PMID 12234937]; SNRPB (HPRD) [PMID 12234937]; SNRPB2 (HPRD) [PMID 12234937]; SNRPD1 (HPRD) [PMID 12234937]; SNRPD2 (HPRD) [PMID 12234937]; SNRPD3 (HPRD) [PMID 12234937]; SNRPE (HPRD) [PMID 12234937]; SNRPG (HPRD) [PMID 12234937]; SNX12 (BioGRID) [PMID 34709727]; SNX13 (BioGRID) [PMID 33961781, 34709727]; SNX14 (BioGRID) [PMID 33961781]; SNX17 (BioGRID) [PMID 34709727]; SNX2 (BioGRID) [PMID 34709727]; SNX27 (BioGRID) [PMID 34709727]; SNX29 (BioGRID) [PMID 34709727]; SNX3 (BioGRID) [PMID 34709727]; SNX30 (BioGRID) [PMID 34709727]; SORBS1 (BioGRID) [PMID 34709727]; SPAG9 (BioGRID) [PMID 34709727]; SPINT2 (BioGRID) [PMID 34709727]; SPTAN1 (BioGRID) [PMID 34709727]; SPTBN2 (BioGRID) [PMID 34709727]; SPTLC1 (IntAct/BioGRID) [PMID 30833792]; SQSTM1 (IntAct/BioGRID) [PMID 30833792, 34709727]; SRC (BioGRID) [PMID 34709727].
IFITM3 interacts with SRP9 (BioGRID) [PMID 34709727]; SRPRB (IntAct/BioGRID) [PMID 30833792]; SRSF1 (HPRD) [PMID 12234937]; ST13 (IntAct/BioGRID) [PMID 30833792]; STAM (BioGRID) [PMID 34709727]; STAM2 (BioGRID) [PMID 34709727]; STAMBP (BioGRID) [PMID 34709727]; STEAP3 (BioGRID) [PMID 34709727]; STIP1 (BioGRID) [PMID 34709727]; STUB1 (BioGRID) [PMID 34709727]; STX12 (IntAct/BioGRID) [PMID 30833792, 34709727]; STX7 (BioGRID) [PMID 34709727]; STX8 (BioGRID) [PMID 34709727]; STXBP5 (BioGRID) [PMID 34709727]; SUCLG1 (IntAct/BioGRID) [PMID 30833792]; SUN2 (BioGRID) [PMID 33961781]; SURF4 (IntAct/BioGRID) [PMID 30833792]; SYAP1 (BioGRID) [PMID 34709727]; TBCK (BioGRID) [PMID 34709727]; TECR (IntAct/BioGRID) [PMID 30833792, 34709727]; TEX2 (BioGRID) [PMID 34709727]; TFAM (BioGRID) [PMID 34709727]; TFRC (IntAct/BioGRID) [PMID 30833792, 34709727]; TGFBR2 (BioGRID) [PMID 33961781]; TGOLN2 (BioGRID) [PMID 35696571].
IFITM3 interacts with TJAP1 (BioGRID) [PMID 34709727]; TM9SF3 (IntAct/BioGRID) [PMID 30833792, 34709727]; TMED9 (IntAct/BioGRID) [PMID 30833792]; TMEM109 (BioGRID) [PMID 34709727]; TMEM14B (IntAct/BioGRID) [PMID 32296183]; TMEM184A (BioGRID) [PMID 33961781]; TMEM208 (BioGRID) [PMID 33961781]; TMEM33 (IntAct/BioGRID) [PMID 30833792, 34709727]; TMEM72 (BioGRID) [PMID 33961781]; TMEM86B (IntAct/BioGRID) [PMID 32296183]; TMOD3 (BioGRID) [PMID 34709727]; TNFRSF10B (BioGRID) [PMID 34709727]; TOM1 (BioGRID) [PMID 34709727]; TP53 (BioGRID) [PMID 34709727]; TPM1 (BioGRID) [PMID 34709727]; TPM4 (BioGRID) [PMID 34709727]; TRAP1 (HPRD) [PMID 12234937]; TRAPPC1 (BioGRID) [PMID 34709727]; TRAPPC10 (BioGRID) [PMID 34709727]; TRAPPC11 (BioGRID) [PMID 34709727]; TRAPPC12 (BioGRID) [PMID 34709727]; TRAPPC13 (BioGRID) [PMID 34709727]; TRAPPC3 (BioGRID) [PMID 34709727]; TRAPPC4 (BioGRID) [PMID 34709727]; TRAPPC5 (BioGRID) [PMID 34709727].
IFITM3 interacts with TRAPPC6B (BioGRID) [PMID 34709727]; TRAPPC8 (BioGRID) [PMID 34709727]; TRAPPC9 (BioGRID) [PMID 34709727]; TRIP11 (BioGRID) [PMID 34709727]; TRIP13 (IntAct/BioGRID) [PMID 30833792]; TSPAN15 (BioGRID) [PMID 33961781]; TSPAN2 (BioGRID) [PMID 33961781]; TSPO (BioGRID) [PMID 33961781]; TUBB2B (BioGRID) [PMID 34709727]; TUBB3 (BioGRID) [PMID 34709727]; TVP23C (BioGRID) [PMID 33961781]; TWF1 (BioGRID) [PMID 34709727]; U2AF1 (BioGRID) [PMID 34709727]; U2SURP (HPRD) [PMID 12234937]; UBE3C (IntAct/BioGRID) [PMID 30833792]; UBR4 (BioGRID) [PMID 34709727]; UCHL1 (BioGRID) [PMID 34709727]; UFD1 (IntAct/BioGRID) [PMID 30833792]; UQCRC2 (IntAct/BioGRID) [PMID 30833792]; USP8 (BioGRID) [PMID 34709727]; VAC14 (BioGRID) [PMID 34709727]; VAMP2 (BioGRID) [PMID 34709727]; VAMP3 (BioGRID) [PMID 34709727]; VAMP7 (BioGRID) [PMID 34709727]; VAT1 (BioGRID) [PMID 34709727].
IFITM3 interacts with VCP (IntAct/BioGRID) [PMID 30833792, 32243810]; VDAC1 (BioGRID) [PMID 34709727]; VDAC2 (BioGRID) [PMID 34709727]; VDAC3 (BioGRID) [PMID 34709727]; VEZT (BioGRID) [PMID 34709727]; VIRMA (BioGRID) [PMID 29507755]; VKORC1 (BioGRID) [PMID 21103663]; VPS16 (BioGRID) [PMID 34709727]; VPS33A (BioGRID) [PMID 34709727]; VPS45 (BioGRID) [PMID 34709727]; WASF2 (BioGRID) [PMID 34709727]; WASH3P (BioGRID) [PMID 34709727]; WASH6P (BioGRID) [PMID 34709727]; WASHC2A (BioGRID) [PMID 34709727]; WASHC2C (BioGRID) [PMID 34709727]; WASHC3 (BioGRID) [PMID 34709727]; WASHC4 (BioGRID) [PMID 34709727]; WASHC5 (BioGRID) [PMID 34709727]; WBP4 (HPRD) [PMID 16055720]; WDR1 (BioGRID) [PMID 34709727]; WDR41 (BioGRID) [PMID 34709727]; XPO1 (IntAct/BioGRID) [PMID 30833792]; XRCC5 (BioGRID) [PMID 34709727]; YARS1 (BioGRID) [PMID 34709727]; YES1 (BioGRID) [PMID 34709727].
IFITM3 interacts with YKT6 (BioGRID) [PMID 34709727]; YTHDF1 (BioGRID) [PMID 34709727]; YTHDF2 (BioGRID) [PMID 34709727]; YTHDF3 (BioGRID) [PMID 34709727]; ZC3HAV1 (BioGRID) [PMID 34709727]; ZFYVE16 (BioGRID) [PMID 34709727]; ZFYVE9 (BioGRID) [PMID 34709727]; ZMPSTE24 (BioGRID) [PMID 33961781, 36197088].